Parathyroid hormone synthesis, secretion and action
Mus musculus, miEAA, KEGG mature

microRNAs (207):
mmu-let-7b-5p, mmu-miR-106a-5p, mmu-miR-106b-5p, mmu-miR-10a-3p, mmu-miR-10a-5p, mmu-miR-10b-5p, mmu-miR-1187, mmu-miR-1190, mmu-miR-1192, mmu-miR-1195, mmu-miR-1198-5p, mmu-miR-1199-5p, mmu-miR-124-3p, mmu-miR-125b-5p, mmu-miR-1264-3p, mmu-miR-126a-5p, mmu-miR-128-3p, mmu-miR-129-1-3p, mmu-miR-129-2-3p, mmu-miR-129-5p, mmu-miR-132-3p, mmu-miR-133a-3p, mmu-miR-134-5p, mmu-miR-136-5p, mmu-miR-139-5p,
mmu-miR-142a-3p, mmu-miR-145a-5p, mmu-miR-149-5p, mmu-miR-155-5p, mmu-miR-15a-5p, mmu-miR-15b-5p, mmu-miR-16-5p, mmu-miR-17-5p, mmu-miR-181a-5p, mmu-miR-182-5p, mmu-miR-183-5p, mmu-miR-185-5p, mmu-miR-186-5p, mmu-miR-187-3p, mmu-miR-1894-5p, mmu-miR-1896, mmu-miR-1903, mmu-miR-1904, mmu-miR-1907, mmu-miR-190a-5p, mmu-miR-1912-3p, mmu-miR-1933-3p, mmu-miR-1941-3p, mmu-miR-1953, mmu-miR-1954,
mmu-miR-1958, mmu-miR-195a-5p, mmu-miR-1968-5p, mmu-miR-1983, mmu-miR-199a-5p, mmu-miR-19a-3p, mmu-miR-19b-3p, mmu-miR-1a-3p, mmu-miR-1b-5p, mmu-miR-203-3p, mmu-miR-204-5p, mmu-miR-207, mmu-miR-20a-5p, mmu-miR-20b-5p, mmu-miR-210-3p, mmu-miR-211-5p, mmu-miR-2183, mmu-miR-223-3p, mmu-miR-224-5p, mmu-miR-23a-3p, mmu-miR-24-3p, mmu-miR-26a-5p, mmu-miR-27a-3p, mmu-miR-27a-5p, mmu-miR-27b-3p,
mmu-miR-2861, mmu-miR-290a-5p, mmu-miR-291a-3p, mmu-miR-291b-3p, mmu-miR-292a-5p, mmu-miR-294-3p, mmu-miR-295-3p, mmu-miR-296-3p, mmu-miR-297a-5p, mmu-miR-297b-3p, mmu-miR-297b-5p, mmu-miR-297c-5p, mmu-miR-298-5p, mmu-miR-300-3p, mmu-miR-301b-3p, mmu-miR-302d-3p, mmu-miR-3059-5p, mmu-miR-3064-5p, mmu-miR-3065-5p, mmu-miR-3074-2-3p, mmu-miR-3082-3p, mmu-miR-3082-5p, mmu-miR-3085-3p, mmu-miR-3086-3p, mmu-miR-3087-3p,
mmu-miR-3088-3p, mmu-miR-3089-5p, mmu-miR-3097-3p, mmu-miR-3098-3p, mmu-miR-30a-5p, mmu-miR-30c-5p, mmu-miR-30e-5p, mmu-miR-31-5p, mmu-miR-3100-5p, mmu-miR-3105-3p, mmu-miR-322-5p, mmu-miR-324-3p, mmu-miR-327, mmu-miR-329-3p, mmu-miR-335-3p, mmu-miR-338-3p, mmu-miR-339-5p, mmu-miR-340-5p, mmu-miR-342-3p, mmu-miR-345-3p, mmu-miR-346-5p, mmu-miR-3473a, mmu-miR-34a-5p, mmu-miR-34b-5p, mmu-miR-34c-5p,
mmu-miR-362-3p, mmu-miR-362-5p, mmu-miR-363-5p, mmu-miR-377-3p, mmu-miR-378a-3p, mmu-miR-380-3p, mmu-miR-412-3p, mmu-miR-425-5p, mmu-miR-429-3p, mmu-miR-431-5p, mmu-miR-433-3p, mmu-miR-449a-5p, mmu-miR-450b-3p, mmu-miR-451a, mmu-miR-455-3p, mmu-miR-463-3p, mmu-miR-466a-3p, mmu-miR-466a-5p, mmu-miR-466d-3p, mmu-miR-466d-5p, mmu-miR-466e-3p, mmu-miR-466e-5p, mmu-miR-466f-3p, mmu-miR-466g, mmu-miR-466h-5p,
mmu-miR-466i-3p, mmu-miR-466i-5p, mmu-miR-466j, mmu-miR-466k, mmu-miR-466l-5p, mmu-miR-466m-3p, mmu-miR-466m-5p, mmu-miR-466n-3p, mmu-miR-466o-3p, mmu-miR-466p-5p, mmu-miR-467f, mmu-miR-467g, mmu-miR-491-5p, mmu-miR-495-3p, mmu-miR-497a-5p, mmu-miR-503-5p, mmu-miR-5101, mmu-miR-5106, mmu-miR-511-3p, mmu-miR-5116, mmu-miR-5119, mmu-miR-5125, mmu-miR-5129-5p, mmu-miR-5132-5p, mmu-miR-5135,
mmu-miR-541-5p, mmu-miR-665-3p, mmu-miR-669e-5p, mmu-miR-669f-3p, mmu-miR-669g, mmu-miR-669m-3p, mmu-miR-669m-5p, mmu-miR-669n, mmu-miR-675-3p, mmu-miR-677-5p, mmu-miR-683, mmu-miR-690, mmu-miR-692, mmu-miR-694, mmu-miR-703, mmu-miR-706, mmu-miR-709, mmu-miR-717, mmu-miR-741-3p, mmu-miR-7578, mmu-miR-758-3p, mmu-miR-759, mmu-miR-7a-1-3p, mmu-miR-7a-2-3p, mmu-miR-7a-5p,
mmu-miR-7b-5p, mmu-miR-804, mmu-miR-876-5p, mmu-miR-877-5p, mmu-miR-882, mmu-miR-9-5p, mmu-miR-93-5p
